# ACSL6

Organism: Homo sapiens
Source: Harmonizome dataset Pathway Commons Protein-Protein Interactions
Set type: interacting protein
Association: protein-protein associations from low-throughput or high-throughput protein-protein interaction data
Measurement: association by data aggregation

acyl-CoA synthetase long-chain family member 6. The protein encoded by this gene catalyzes the formation of acyl-CoA from fatty acids, ATP, and CoA, using magnesium as a cofactor. The encoded protein plays a major role in fatty acid metabolism in the brain. Translocations with the ETV6 gene are causes of myelodysplastic syndrome with basophilia, acute myelogenous leukemia with eosinophilia, and acute eosinophilic leukemia. Several transcript variants encoding different isoforms have been found for this gene.[provided by RefSeq, Apr 2011] (NCBI Entrez Gene Database, 23305)

Genes (2):
ZNF16, PHYH

Link: http://www.ncbi.nlm.nih.gov/gene/23305
